Organism: Homo sapiens
Source: Harmonizome dataset Pathway Commons Protein-Protein Interactions
Set type: interacting protein
Association: protein-protein associations from low-throughput or high-throughput protein-protein interaction data
Measurement: association by data aggregation

Genes (1454):
ALDH3A2, MBNL1, RPL18, CPSF6, SCAF4, NOP14, EIF2S1, GDI2, FGFBP1, PSMC5, CLTCL1, ACO2, CAMK2G, SREK1, TXN, RXRG, GSTK1, MCM4, RFC2, CSK, TP53, HADHB, H3-4, EXOSC6, MAP1LC3A,
LASP1, ATP5PB, LGALS1, RAB8A, GNAI3, EIF3M, RPS20, ESD, VTA1, RPS21, NUP205, NCK1, PUS7L, CD81, SSB, CD46, ACTN1, CAMSAP3, PPIG, DDX23, PABPC3, DAB2, ACTA2, POFUT2, HSPB1,
DNAJA1, EIF3F, ASF1A, PSPC1, NR1I3, RPS3A, RPL19, DYNC1H1, TSLIG3C, NDUFA5, FOXK2, SLC25A6, RPS28, YWHAB, SNX3, SMARCC2, VCP, TKT, PPP4R1, PGAM5, WDR36, METTL1, SAR1B, USP39, PRPF3,
RAB10, FASN, POLR2H, SAMHD1, GFAP, STK4, SMCHD1, PFN1, DDX3X, HDGF, CACYBP, DLD, HARS1, LSM14B, ILF2, RPS4X, C1QBP, FDFT1, EXOSC1, ZC3HAV1, PRPF8, NSRP1, THAP11, AKR1C1, POLR2E,
U2AF2, SNRPD1, DAZAP1, SRP9, POLR1A, VPS26A, RPS12, CHEK1, VPS4B, RSL1D1, SHMT2, VCL, HK2, RDX, SRRT, DBN1, EIF3G, XPO5, HNRNPU, PRKCB, TMEM109, COPB1, ATAD3A, PRKAR2A, LSM7,
SYNCRIP, SAFB, RAB5B, ERBIN, THUMPD1, KRT6A, HIP1R, RNPS1, NAA38, GTF2E1, NARS2, RBM10, HNRNPDL, DUS3L, CLTA, RPL23, NDUFA2, ACTN4, MAZ, PSMD9, SMCR8, HBG1, RAVER1, MARCKSL1, LONP2,
GRWD1, YWHAQ, ANKRD17, ACAT1, BAG4, NHP2, KIF5B, EMG1, FEN1, TTLL12, RPL30, ATXN2L, POLD2, RALB, ILK, H2AC1, DTYMK, BAG2, SF3A2, NUP93, PRDX6, HSPD1, VARS1, RAE1, TRAPPC3,
TFAM, MYL12A, EIF3I, RUVBL2, TFPI, ACTBL2, TRIM41, IARS1, HARS2, YBX1, RPL28, EXOSC4, EIF2AK2, GTF2I, EIF5A, TPM3, NOP53, RAP2B, NOB1, DDX42, MYH10, NUDT21, PLEC, ATP5F1B, BEND5,
EIF3C, RPS5, IST1, ARHGEF1, PLXNB2, DNMT1, S100A9, COASY, CCT8, SNAP23, IGF2BP3, RPL17, RPS7, LUC7L, PGD, TRMT6, POLG, GTF2E2, BLVRB, CLIC5, RBM12B, ATG13, CSNK1A1, LTV1, IQGAP1,
STOM, CPSF1, MRPS11, RPL21, ATG4A, FAM120A, SEPTIN2, XRCC6, PDF, SRPRA, RPL8, KRT24, PURA, COG7, QKI, SRRM2, SRSF11, AKR7A2, STAU1, MTA2, CSE1L, DDX50, CDK1, PHF5A, ABCE1,
SEPTIN11, SNRPC, RANBP2, CORO1B, SOX15, DOCK7, ASNS, RB1CC1, CAPZA1, NOP9, EEF1E1, RPS2, POLR1G, HPSE, FARP1, EIF3D, PDLIM5, FLOT2, SIPA1, SF3B1, SMAP2, PTBP3, RPS16, ATG3, CNP,
KCNAB2, RAB1A, DDX55, ZNF787, GCN1, ELF1, DECR2, CBX3, DDX17, FUS, MGMT, HNRNPA3, PSMC6, APEX1, PSMB2, CSNK2A1, PICALM, SERBP1, COMT, RPL13, H1-4, HEXIM2, NMT1, LSM3, EEF1B2,
EIF3E, MAPRE2, RCC2, APOBEC3B, ATG7, SH3GL1, PKP3, SEC31A, CHD4, RPS19, HNRNPH3, QARS, PSMD13, PSMG1, SARS1, SPTBN1, SLC25A1, RPA2, ACOT9, HSPA5, RPN1, EIF5, VAMP8, MACROD1, SNRNP200,
TDRD5, NEK1, RBM22, HBZ, IRS4, KRT14, DIS3, POLR3B, TFB2M, PPIL1, DDX5, IGF2BP1, DHX8, STRAP, AP2A2, SPTAN1, SYNE1, ARRB1, ACP1, MGME1, H2BC12L, ATP1A1, PLK1, RBM3, SNRPE,
USP15, NFS1, ATP5F1A, DHRS2, ABT1, MTDH, PI4KA, RBM14, SLIRP, ASPH, TOMM34, RPL18A, HNRNPF, HNRNPK, SF3A3, RPS6, MSI2, MRPS31, ARID3B, EMD, BZW2, PUS1, SF3B2, MYL4, CHMP4B,
TBL2, LARS1, BPIFC, ETF1, NDUFV2, H1-10, CNBP, DHX38, CELF2, CMAS, KRT19, YES1, FLG2, IFI16, TUBB6, SUB1, PRPF38B, STIP1, ITGB1, DDX47, MPP1, RAB35, COLGALT1, PNPLA6, TOP1,
RPLP2, MEMO1, ACTA1, MON1B, KRT31, PDCD5, SRPX, PIN1, H2BC11, NELFB, APOBEC3C, HSD17B4, VIM, TLN1, EIF5A2, CAVIN1, IGHG1, PFDN2, MPG, LONP1, C18orf32, UBE2N, MRPS27, TRIM21, CYCS,
RPS26, LIN28B, GTF2B, FUBP3, MICU1, NTPCR, ITGA2, RPS25, ATP5F1C, HNRNPA1, IMP3, MPO, HSP90AB2P, SRPRB, RBM26, PSMD2, GRB2, TFRC, HNRNPA0, TIA1, TECPR1, RPL22, MATR3, TCP1, TRMT2A,
CCDC88C, RAMAC, TBC1D15, PTGES3, TUBA3C, TAGLN2, OLA1, PHB2, MYH14, POP4, SSRP1, TMPO, CCNB1, ULK1, CDC5L, XAB2, RAB5C, RAP1B, MTHFD1, TNRC6B, GP1BB, HSPH1, PRPS2, RARS1, STMN1,
ATP6V1B2, ZCCHC8, LSM14A, PPT1, RPL32, POLR3C, VAPA, KRT10, LGR4, RBMX, RPF2, HADHA, PUM1, PYCR1, CTSH, HLA-B, PPIA, MRPS18B, KIFC1, NIPSNAP1, CNOT1, RPL31, RFC5, MARS1, ITGA3,
DDX1, PPP2R1A, SRSF7, CHCHD3, POT1, COL17A1, DNAJC9, RPS23, MCCC2, EHHADH, SNRNP70, SLC25A5, CTPS1, NAP1L1, RACK1, ENO2, DIAPH1, NAA15, CUL4A, AUH, RBM12, EWSR1, RARS2, PSMA3, POLD3,
TRAP1, ERH, SSR4, MARK4, CLIC1, ERI1, NUSAP1, FXR1, GSK3B, MX1, YLPM1, THOC6, SRP14, PDCD6, DDX6, RPL3, NXF1, RPLP0, HS2ST1, RPL29, ARPC3, TMEM160, SDAD1, SMARCAL1, DNAJC10,
LARP1, SF3B3, CENPV, KLF16, HNRNPUL1, SF3A1, DGAT2L7P, ANXA11, TSLIG2, KEAP1, FUBP1, HTATSF1, ILF3, MRPL19, HIP1, NONO, KRT2, EDC4, GANAB, PTCD3, NDUFS1, EEF1D, PSMA4, RUVBL1, TPD52,
ANXA6, KRT5, DNAJC7, CPSF2, TUBA4A, CORO1C, HLA-A, NOA1, MRPS9, SF1, RECQL, BMP2K, MYH9, COBLL1, FARSB, EEF1A2, PRDX2, MRPS18C, SDHA, MRPL22, PDHB, HNRNPH1, RPA3, DDX20, STX4,
VASP, PMVK, RPS18, ZNF326, CCT7, HNRNPL, COXFA4, PCMT1, XRCC1, RPS11, DENND3, AIMP1, FIP1L1, S100A7, NUP155, HSPG2, ACTC1, IMMT, WASHC2C, PRRC2C, UBAP2L, PLCG1, SMARCC1, CPSF3, CSTB,
MACROH2A1, HACD3, RAB7A, EXOSC7, SNRPG, KIF2C, APRT, ARHGEF2, PSMA6, NARS1, EEF1G, RANGAP1, HMGB1, RPL26, MRPS23, PCBP1, EPB41, VCAM1, ANXA2, PRDX1, AHNAK, KLHL12, RPL27A, PSMA5, PPP1CB,
CCDC59, HSPA8, PTBP1, PTGFRN, SNRPA, XRCC5, LMNA, TUBB4B, G3BP1, KRT27, HNRNPUL2, NCOA5, SUPT5H, IK, CHTF18, SMURF2, GLUD1, AP2S1, NQO1, RPL26L1, GEMIN5, MORF4L2, SEC23A, ITGB4, ZW10,
PABPC4, ZC2HC1A, F8, BAG6, CGGBP1, TSLIG3B, RPL10A, PCBP2, LYPLA1, HSPA1B, LIG3, MCM2, HDAC1, LSM12, EPS15, OAT, RPL11, MSH2, TSR1, POLR2C, VSNL1, CAND1, SSBP1, UBC, GUF1,
ARHGEF7, ELAVL1, TERF1, USP10, MYBBP1A, CPSF7, MRPS14, RPL4, ABO, MRPS12, PRMT1, C19orf53, PA2G4, PAFAH1B2, POLD1, AGO2, TRA2B, ATF2, S100A8, HNRNPH2, PPA1, CDC42BPB, PAICS, RMC1, RASSF1,
MARK2, DRG1, DHX16, ALYREF, PRMT5, PHB1, IPO5, NOLC1, LCP1, FN1, EPN1, MCM7, ARID3A, RAB21, KANK2, RPS13, KRT8, SRP68, HNRNPM, PBXIP1, THRAP3, VARS2, NCBP1, PUS7, TRIM29,
RBMXL2, EIF2S2, NUDC, CCT6A, SH3KBP1, SRSF10, YWHAZ, LDHA, CKAP4, NSUN2, PELP1, PNN, HSPA1L, DDX3Y, ESRP2, CCT4, SIRT7, ITGAV, KRT71, PNP, HSPE1, SRI, POLR3D, MAGED2, CCT3,
PFKL, MDN1, TK1, GAPDH, HNRNPCL1, ERLIN1, DDB2, SEC24C, ARL2, TGM2, ACTR2, PFKP, YARS2, MRPS35, PSMB5, SGPL1, DDX18, RPP38, CLTB, MCM6, TFG, NUCLEOLIN, LAD1, PUF60, FASTKD2,
SEC61A1, METTL16, IPO4, CDC42, NDUFA9, STK3, ITGA6, MYL6, EEF1A1, CPNE1, PLRG1, AHCY, HBA2, RPL36, ZC3H15, PSMD11, SCAF11, SLC3A2, GSTP1, MAP1A, MAP7D1, ACTR3, SYK, PSME3, ESF1,
NDUFS3, ABCF1, RPL38, TRIM28, HEATR1, IL7R, TARDBP, AP2M1, EXOSC2, NAPA, AIMP2, RBM39, CAD, INTS3, KRT16, IDI1, LARP4B, NUP188, A1CF, SLC25A13, KRT1, DDX54, MYL6B, BUB3, KRT75,
UBE2NL, H1-3, HSPA6, SLC1A3, SRP72, HNRNPD, SRSF5, FHOD1, RPS8, FLNC, MYO1B, EPB41L5, RPUSD2, XRN2, RPS9, BUD31, FYCO1, AP3S1, ACLY, HSPA4L, PCNA, PNO1, SNRPA1, RCC1, AP3D1,
PSMA2, LSM1, SLK, PATZ1, SCRIB, S100A10, RPSA, FLNB, KIDINS220, IMPDH2, ALKBH2, XPO1, PRRC1, WASHC4, MYO18A, IPO7, POLR3E, DDOST, TUBB1, DSP, GTPBP1, HSD17B10, HNRNPC, MTHFD1L, PEF1,
RBM19, DHX9, RCBTB1, GART, LYZ, CCT5, ESYT1, RFC4, MSH6, SRSF9, CLIC2, BAG3, TPR, ITGA4, AGO1, SET, PPP2CA, ITGA5, MRPS22, DIMT1, UCK2, PDIA6, GTPBP4, PRKDC, SARNP,
HNRNPR, POLDIP3, PDAP1, APOE, STXBP3, ZFR, NACA, SNTA1, SLC25A3, HEXIM1, USP21, SRSF2, SRSF1, LARP4, PRKCI, RPS3, GRK5, RBM15B, EIF4E, G6PD, NELFA, MRTO4, ADD3, ALDH18A1, CIZ1,
SDCBP, ANKHD1, ITSN2, RPLP1, CNN2, SQSTM1, GPKOW, MPHOSPH10, DDB1, SF3B5, MARK1, POLR2I, GRSF1, RHOC, RPL6, CSTF1, CLDN3, EXOSC5, MARK3, TTC9C, LDHB, RANBP1, RPL24, H4C6, PEG3,
TARS1, RSU1, MTAP, ACSM3, KPNB1, CSTF3, EIF2S3, CCT2, BCLAF1, RRP1, GOLGA7, LRRC57, CD9, TSLIG3A, EPB41L2, DAP3, POLR3F, RPP30, LRPPRC, PCM1, CFL1, CKB, FMR1, MAPK1, CD44,
TUBB, BUD23, RPS4Y1, CSNK2A2, TUBA1C, YTHDF2, SUMO1, IGF2BP2, CTNND1, RAB11A, SFPQ, GVINP1, MRPL11, RBM42, RHOG, UPF1, GSTO1, MDH2, LRRC47, SUPV3L1, MAT2A, MYL12B, TRIM56, MRPS7, GTPBP10,
HDLBP, ATP5ME, LDLR, SEC22B, PSMA1, IQGAP2, PPP1CC, SNRPF, HSPA9, RPL5, KCTD12, ATIC, KYAT3, DDX46, PRPF39, CRYBG1, RASSF5, UHRF1, EIF4A3, TUBB2A, CAPZB, TIAL1, MAP1B, PPID, SMU1,
RAC1, ST13, MED1, YAE1, RAC2, RBM27, USP7, STON2, TUFM, PARP1, MIF, EIF4A1, LARP7, UBR4, EPRS1, EEF2, CCDC124, RTRAF, ARF1, H1-0, CELF1, YARS1, MAP1S, HNRNPAB, ZYX,
ACTB, RPS4Y2, ARPC4, EIF4G2, SAFB2, ESYT2, H2BC13, CLPB, RPRD1B, SNRPD3, ANXA1, PLOD3, RNH1, SEPTIN9, RPL12, SRSF6, SCAP, EIF3K, KCNAB1, INPPL1, MRPL13, PRDX3, RPL15, TUBB2B, RBBP6,
RPS27, AMPD1, TRIM33, MYO1D, POLR2B, TJP1, AKAP8, YWHAE, EXOSC9, GNB1L, UBE2M, GALK1, EPS15L1, EIF4H, ENO1, DNAH1, ME2, RXRB, MARCKS, DARS1, VDAC1, PDCD10, EIF4G1, TRA2A, HSPA4,
SMARCA4, SART1, CHTOP, HSP90AA1, YBX3, RASAL3, TRIM25, BOLA2, NOC4L, DECR1, UBL5, MOV10, HSPA7, STAT5B, RFC3, PIK3R2, PEG10, CAPRIN1, RPS15, DPY30, GABARAPL2, RPL37, RBM15, MSN, HBE1,
SNRPB, RPL35, CSTF2, CTSD, LGALS3BP, NSMAF, CD2AP, RPS29, CSNK2B, FOXK1, CLINT1, EIF5B, SAR1A, LUC7L2, PSMA7, TTN, PIK3R1, DYNC1LI1, LRRFIP1, DNAJB1, PIP4K2A, POLR1C, TIMM50, VPS28, G3BP2,
NAPG, MRM1, HNRNPA2B1, KARS1, MAPRE1, TAF15, MAP4K4, ZNF638, MOGS, NSUN4, KHSRP, FKBP4, PATL1, ALKBH5, ECPAS, TMEM214, COPE, MRPS2, SEC23B, CBL, GRB7, GAR1, TSN, EIF3A, TJP2,
EIF3B, RAB11B, FLOT1, RPL13A, MRPS34, PSIP1, PXN, U2AF1, TNPO1, ZC3H4, PRPF4, SDHB, RPL7A, HMGA1, EML4, MACF1, ALDOA, NECAP2, ATP5PO, RPS24, NELFE, DDX56, AARS1, CHERP, IGF2R,
IQSEC1, TCERG1, RBBP4, PRPF31, ADD1, NAT10, DHX15, PYM1, AP2B1, POLB, FERMT3, CSDE1, HNRNPLL, SEC24B, ANKRD30B, NME2, EIF3H, KHDRBS1, DLAT, CYP2C8, HSBP1, UBA52, PHGDH, LUC7L3, U2SURP,
KPNA2, MRPS28, MYCBP2, PES1, METTL17, ZRANB2, ALB, KRT13, TOP2A, RPL36A, SRSF3, PAFAH1B3, PPP1CA, RABL6, YWHAH, ALDH1B1, MSH3, NFKB1, PKM, LSM6, TRMT112, PSMB1, EZR, POP5, GABARAP,
H1-5, WDHD1, ARF6, PDCD6IP, RPS14, HSDL2, ATG4B, LSM2, POP1, HMGB3, POLRMT, AIFM1, CWF19L2, POLR2A, RPL23A, SMARCA5, BYSL, PPIH, YWHAG, STX3, MCM5, VPS35, DHX30, HNF4A, GMPS,
DDX39B, PECR, EIF3L, NFATC2IP, NPM1, UTP18, RPS17, KRT18, APTX, CALD1, YTHDF1, COPZ1, SEC61B, PDXK, SND1, SLC2A1, DKC1, CPT1A, SNU13, RFC1, AGFG1, LRRC59, RAN, NME1, CLTC,
ARF5, LRBA, RPL10, SNX2, AFDN, PSMB3, CHCHD1, ACACA, PRPF19, SPATS2L, RNMT, RBM4, SNRPB2, RPA1, PRPF6, PPP1R10, KRT9, SNRPD2, PLOD1, NOP56, SRSF4, PNKP, HMGA2, CAP1, AP2A1,
AK2, TRMT61A, NPLOC4, GET4, CLNS1A, ADAMTSL4, SART3, CHMP2A, IFIT5, SF3B4, RTCB, DBR1, DARS2, EIF4B, POLR3A, CAPNS1, FLNA, POLG2, STRBP, CWF19L1, SEPTIN7, PHF3, PPIL4, BANF1, PSMB6,
CCAR1, HP1BP3, NUP210, H2AZ2, H1-2, H3-3A, DIS3L2, NELFCD, PRRC2A, ANP32B, NUP214, EBNA1BP2, ERLIN2, HSP90AB1, SUPT4H1, NOP58, RPS15A, MTREX, CFAP410, RPL14, GLRX3, PABPC1, TARS2, FBL, MCM3,
CKAP5, RRP12, CRKL, VDAC2, HMGB2, PTPN23, SRM, POLR2D, HKDC1, PABPN1, SRP54, BROX, PSMD3, ZFP91, CIRBP, PSMG2, ACTG1, TECR, DNM2, RNASEH1, IQCB1, TOX4, DDX21, LMNB1, EFTUD2,
GMDS, RTCA, ACOT13, IFT54, RALY, HBG2, CAPN1, H2BC21, RPS10, MRPS6, YTHDF3, FSCN1, FAU, RPL7, API5, ASCC3, PARP2, GALE, P4HB, NIPSNAP2, ISG15, PRP4K, PTPN11, PGK1, PDHA1,
PSMD12, UBE2L3, AGO3, WASHC3

Gene set: MAP4
microtubule-associated protein 4. The protein encoded by this gene is a major non-neuronal microtubule-associated protein. This protein contains a domain similar to the microtubule-binding domains of neuronal microtubule-associated protein (MAP2) and microtubule-associated protein tau (MAPT/TAU). This protein promotes microtubule assembly, and has been shown to counteract destabilization of interphase microtubule catastrophe promotion. Cyclin B was found to interact with this protein, which targets cell division cycle 2 (CDC2) kinase to microtubules. The phosphorylation of this protein affects microtubule properties and cell cycle progression. Multiple transcript variants encoding different isoforms have been found for this gene. [provided by RefSeq, Aug 2008] (NCBI Entrez Gene Database, 4134)
Link: http://www.ncbi.nlm.nih.gov/gene/4134
